Organism: Mus musculus
Source: Enrichr library Azimuth 2023
Set type: marker genes of a cell type
Resource: https://azimuth.hubmapconsortium.org/

Genes (9):
- Gm45680
- Clrn1 (clarin 1)
- Serpinf1 (serine (or cysteine) peptidase inhibitor, clade F, member 1)
- Crtac1 (cartilage acidic protein 1)
- Cacna1a (calcium channel, voltage-dependent, P/Q type, alpha 1A subunit)
- Col14a1 (collagen, type XIV, alpha 1)
- Limch1 (LIM and calponin homology domains 1)
- Dpy19l1 (dpy-19 like C-mannosyltransferase 1)
- Adarb2 (adenosine deaminase, RNA-specific, B2)

Gene set: Mouse Motor Cortex-cluster-Vip+ Serpinf1+ GABAergic Neuron 2
